# CH domain binding

Organism: Gallus gallus
Source: Gene Ontology annotations
Aspect: molecular function
Evidence codes: IPI physical interaction

Binding to a calponin homology protein domain, a domain of 100 residues that occurs in signaling and cytoskeletal proteins.

Genes annotated directly (1):
- CALM2 (calmodulin 2): enables, IPI with UniProtKB:Q99LM3 PMID:18477568

Identifier: GO:0051401
Synonyms: calponin homology domain binding
Parent terms: is a protein domain specific binding
